NADP+ biosynthetic process
Danio rerio, Gene Ontology annotations

The chemical reactions and pathways resulting in the formation of nicotinamide adenine dinucleotide phosphate (NADP+) from NAD+. NADP+ is a coenzyme that interconverts with its reduced form, NADPH, in many redox and biosynthetic reactions.

Identifier: GO:0006741
Synonyms: NADP (oxidized) biosynthesis; NADP (oxidized) biosynthetic process; NADP (reduced) biosynthesis; NADP (reduced) biosynthetic process; NADP anabolism; NADP biosynthesis
Parent terms: is a purine nucleotide biosynthetic process; is a NADP+ metabolic process; is a nicotinamide nucleotide biosynthetic process; is a NAD+ metabolic process
Aspect: biological process
Evidence codes: IEA electronic annotation

Genes annotated directly (1):
- nadk2 (NAD kinase 2, mitochondrial): involved in, IEA
